GPR17
Homo sapiens, miEAA, miRTarBase mature

microRNAs (2):
- hsa-miR-26b-5p
- hsa-miR-335-5p
